slender long bone
Homo sapiens, Harmonizome dataset HPO Gene-Disease Associations

Reduced diameter of a long bone. (Human Phenotype Ontology, HP_0003100)

Link: http://compbio.charite.de/hpoweb/showterm?id=HP:0003100
Set type: phenotype
Association: gene-phenotype associations by mapping disease genes to disease phenotypes
Measurement: association by data aggregation

Genes (24):
B3GALT6, NFIX, TBCE, DOK7, CUL7, ORC4, ORC6, ERCC1, CCDC8, OBSL1, MAFB, COL1A2, FAM111A, GLE1, P3H1, CDT1, MGAT2, SCARF2, COL1A1, RAPSN, KCNJ2, RAB3GAP2, ORC1, CDC6
